Organism: Homo sapiens
Source: ChEA3 tissue library, liver
Content: genes co-expressed with the factor in samples of this tissue

Co-expressed genes (300):
KMT2C, RP11-124L9.2, ARID2, MED13L, ZNF107, TNRC18P1, MED13, ALMS1, SDK2, BCAS3, ARHGAP35, MRTFB, PRLR, RP11-1264N5.1, HCAR1, ANKRD36, RP11-557C9.1, TESMIN, CST9, GPR139, NKAIN1, CTD-2008P7.6, HNRNPA1P14, RP11-88E18.1, PXDNL,
ZNF808, BRIX1P1, RP11-575N15.1, ERBB4, PGR, VPS13B, TRPS1, SETD2, DACH1, RGS22, TBC1D9, RP11-16O13.1, NIPBL, EP300, ASH1L, PRR12, SRGAP1, HIVEP3, ATRX, ANKRD36B, KMT2A, RP11-486B10.4, FRYL, GOLGB1, ANKRD17,
ATF7IP, ZNF609, THSD4, LATS1, SPEN, MYB, MIPOL1, ARSG, SHPRH, NF1, PRR36, GATA3, CREBBP, ZNF680P1, ARID1B, SMAD2, ZNF736, INTU, KMT2E, NHLH2, ESR1, KAT6B, ZNF610, BCL2, ZNF43,
RIMS1, NOPCHAP1, BOD1L1, TET2, BDP1, CTD-2046J7.1, CHCHD3P1, WASF5P, ZNF415P1, POU2F1, VAV3, MBD5, ARID1A, ITIH6, RPAP2, LRBA, ASTN2, ZNF480, ZNF445, GUSBP3, CHD7, BRD10, PHC3, ATXN2, CSPG4P12,
ZMYND8, BLTP1, TNRC6B, TMEM182, RP11-274B21.1, KPNA5, UBN2, TLK2, PHF21B, KANSL1, ZNF83, PSMD10P1, CHD6, FAM228B, HOXB13, FRK, RBM28, PRRC2C, CRACR2A, ATP9B, RAD17P1, HERC1, MDM4, TBC1D8B, PEAK1,
ZNF138, KIAA1328, RAPGEF6, ZNF708, CHD9, LPP, ZNF519, ZSCAN30, AC012513.4, ASXL2, SFT2D2, ELAPOR1, NCOA6, TEAD2, NSD1, ZNF8, GRAMD4P8, ANKRD36C, DDX3P1, SLC25A39P1, OMG, EVL, FAM241A, REV3L, NEDD4,
NFAT5, SRPK2, ZNF91, AGO3, ZNF37BP, YLPM1, REPS2, BIRC6, PRKACB, USP34, HTN1, BRWD1, FSIP2, PCM1, ZNF562, CYB5R5, BICRAL, GIGYF2, ZNF292, ZNF92, ZNF407, WNK1, ADAMTSL3, EXOC4, DCDC2B,
SYCP2, SPEF2, INPP4B, VWA2, LCOR, PIK3R3, PPM1D, AKAP9, NAALADL2, ODF2L, CBX1P2, AL023806.1, NUFIP2, PHF3, ARHGEF38, PRDM2, LRRC37A2, ABO, FAM227A, CH17-64J14.4, APPBP2, BAZ2B, MACF1, RP11-497H16.5, CELSR2,
ZNF264, CCDC144BP, RC3H1, AC004813.1, SLC39A6, RFX7, FLT3, UBR5, NKTR, ZNF473, LRCH3, ORC4, SON, DDHD1, CEP68, CLASP2, QSER1, DCAF16, OPHN1, XRCC2, ATAD2B, BRWD3, CASZ1, CCDC88A, RP11-98J23.1,
NCKAP5, IRX5, HELB, MECP2, GON4L, NCOA3, LCLAT1, ATXN3, INO80D, CFLAR, ZNF37A, ERC1, PHIP, MAB21L3, PRR14L, FER, ZNF236, RPS20P15, ZFC3H1, CCDC122, TPSG1, PCDHA4, ZNF431, SPDYE16, ANKRD50,
TRIM33, NSD3, RP11-188C12.2, RP11-124L9.1, PREX1, RP11-157K17.5, MTND1P32, KDM5A, SCAF8, ADCY1, TANC2, RPS6KA5, BRAF, MAST4, USP37, AC010240.2, SPATA31G1, ZNF439, WDFY3, KAT6A, USP8, USP49, EMSY, RABGAP1, SYTL2,
CCDC171, MAGI3, CDKL5, TMEM212, HECTD4, SHC4, NOTCH2NLA, SIN3A, ANKRD26, SMG1, CMYA5, VPS13D, GATAD2B, ZNF766, LRRC37A3, ZNF737, GAB1, RP11-269G24.8, TAS2R30, SLC4A7, IGF1R, TET3, ARHGAP32, ZNF611, ZNF233

Transcription factor: BPTF (bromodomain PHD finger transcription factor)
